Organism: Homo sapiens
Source: Enrichr library Virus-Host PPI P-HIPSTer 2020
Set type: human proteins that interact, or are predicted to interact, with a virus or viral protein
Resource: http://phipster.org/

Genes (19):
- SRC (SRC proto-oncogene, non-receptor tyrosine kinase)
- GRB2 (growth factor receptor bound protein 2)
- VARS1 (valyl-tRNA synthetase 1)
- YWHAQ (tyrosine 3-monooxygenase/tryptophan 5-monooxygenase activation protein theta)
- STAT1 (signal transducer and activator of transcription 1)
- YWHAB (tyrosine 3-monooxygenase/tryptophan 5-monooxygenase activation protein beta)
- STAT3 (signal transducer and activator of transcription 3)
- YWHAZ (tyrosine 3-monooxygenase/tryptophan 5-monooxygenase activation protein zeta)
- YWHAG (tyrosine 3-monooxygenase/tryptophan 5-monooxygenase activation protein gamma)
- YWHAE (tyrosine 3-monooxygenase/tryptophan 5-monooxygenase activation protein epsilon)
- YWHAH (tyrosine 3-monooxygenase/tryptophan 5-monooxygenase activation protein eta)
- SFN (stratifin)
- CTNNB1 (catenin beta 1)
- GSK3B (glycogen synthase kinase 3 beta)
- RAD23B (RAD23 nucleotide excision repair protein B)
- TRIB3 (tribbles pseudokinase 3)
- PLS3 (plastin 3)
- CSNK2A1 (casein kinase 2 alpha 1)
- CDK2 (cyclin dependent kinase 2)

Set: Norovirus GIV VPg
